GO term: ATP:ADP antiporter activity
Species: Canis lupus familiaris
Database: Gene Ontology annotations
Description: Catalysis of the reaction: ATP(out) + ADP(in) = ATP(in) + ADP(out).
Identifier: GO:0005471
Synonyms: adenine nucleotide translocase; ADP/ATP carrier protein; ADP/ATP translocase; ATP/ADP exchange; ATP/ADP exchanger
Parent terms: is a ATP transmembrane transporter activity; is a ADP transmembrane transporter activity; is a antiporter activity
Aspect: molecular function
Evidence codes: IBA biological aspect of ancestor; IEA electronic annotation

Genes annotated directly (1):
- SLC35B1 (solute carrier family 35 member B1): enables, IEA

Genes annotated directly: enables, IEA; IBA (5):
SLC25A5, A0A8I3Q5C3, SLC25A4, SLC25A31, SLC25A6
